Organism: Homo sapiens
Source: MSigDB 2026.2.Hs, GO biological process

Members (18):
CNTNAP2, DCANP1, DLG4, FOXP2, MYH14, NEUROG1, NLGN3, NLGN4X, NLGN4Y, NRXN1, NRXN2, NRXN3, NTSR1, SHANK1, SHANK2, SHANK3, SRPX2, TIFAB

Set: GOBP_VOCALIZATION_BEHAVIOR
vocalization behavior
Exact source: GO:0071625
